# Inositol Phosphate Metabolism

Organism: Mus musculus
Source: PathWhiz, Enrichment Map gene sets
Note: members projected from human orthologs

Genes (10):
- Impa1 (inositol (myo)-1(or 4)-monophosphatase 1)
- Inpp1 (inositol polyphosphate-1-phosphatase)
- Inpp4b (inositol polyphosphate-4-phosphatase, type II)
- Ip6k1 (inositol hexaphosphate kinase 1)
- Isyna1 (myo-inositol 1-phosphate synthase A1)
- Itpk1 (inositol 1,3,4-triphosphate 5/6 kinase)
- Itpka (inositol 1,4,5-trisphosphate 3-kinase A)
- Minpp1 (multiple inositol polyphosphate histidine phosphatase 1)
- Nudt3 (nudix hydrolase 3)
- Ppip5k1 (diphosphoinositol pentakisphosphate kinase 1)

Identifier: PW088275
